Organism: Homo sapiens
Source: ChEA3, ENCODE ChIP-seq library
Content: genes bound by the factor in one ENCODE ChIP-seq experiment

Putative targets (398):
ABLIM2, ACD, ACSL6, ACTL6B, ADCYAP1, AGAP2-AS1, AGPAT5, ALK, ANK1, ANKHD1, ANKHD1-EIF4EBP3, ANKRD13B, ANKRD34C, AP3B2, ASPHD1, ATP6V0A1, ATP6V1B2, BARHL1, BDNF, BEX1, BEX2, BICDL1, BPIFA4P, BRINP1, BRSK2,
BSN, BSN-DT, BSX, C2CD4A, CA10, CABP1, CACNA1B, CACNG2, CACNG3, CADPS, CALB1, CAMK2N2, CAMKV, CARMIL3, CARTPT, CASD1, CASKIN2, CDK5R1, CDK5R2, CDKN2B, CELF3, CELF4, CELF6, CELSR3, CEMIP,
CENPB, CHAT, CHCHD4, CHGA, CHGB, CHKA, CHPF, CHRNB2, CLEC10A, CLVS1, CNGA3, CNRIP1, CNTN1, CNTN2, CNTNAP2, COL5A3, CPLX1, CPLX2, CPLX3, CPNE4, CPNE9, CREG2, CRH, CRMP1, CRYBA2,
CST6, CTNNA2, CTXN2, CYB5R4, CYP2B6, DAPK3, DBX1, DDX25, DDX39B, DENND1A, DGCR5, DIABLO, DIRAS1, DISP2, DISP3, DKK3, DLGAP3, DNER, DNMT3A, DPH2, DPP10, DPYSL4, DRD2, DRD3, DUT,
DYNLL2, ECSIT, EPC2, EPHA10, EXOSC3, FAM24A, FAM78B, FBLL1, FBXL15, FBXL16, FCRLB, FERD3L, FGD2, FGF12, FGF18, FOXN4, FSTL4, FSTL5, GABBR2, GABRD, GABRG2, GDAP1, GDAP1L1, GHSR, GJA10,
GJD2, GLRA1, GLRA2, GLRA3, GNG4, GOLGA7B, GPR158, GPR35, GPR6, GPR78, GPRIN1, GPS2, GRIA2, GRID1, GRIK2, GRIN1, GRM1, GRM2, GRM4, GSX1, GUCY1A2, HAUS7, HBA1, HBA2, HCN1,
HCN2, HCN3, HDAC3, HES1, HES2, HES3, HHATL, HMGN2, HPCA, HRH3, HS3ST2, HTR1A, HTR5A, IL17F, INA, INSM2, IPO13, JAK1, KCNB1, KCNC1, KCNC2, KCNH4, KCNH6, KCNH7, KCNH8,
KCNK12, KMT2A, KRT33A, KRT86, L1CAM, LGR5, LHFPL4, LHFPL5, LHX3, LIN28A, LINC00485, LIPA, LRIT2, LRRC24, MANEAL, MAPK11, MAPK8IP1, MAPK8IP2, MARCHF11, MARCHF4, MATCAP1, MGAT5B, MIR1179, MIR1224, MIR124-2,
MIR1253, MIR1257, MIR132, MIR133B, MIR137, MIR184, MIR212, MIR4523, MIR575, MIR7-3, MIR7-3HG, MMP24, MYO1A, NABP2, NALF2, NEFH, NEFM, NEUROD4, NIM1K, NMBR, NMNAT2, NMS, NPAS4, NPDC1, NPPA,
NPPB, NRSN1, NRXN1, NSG2, NTPCR, NTSR2, NXPH1, NYAP2, OAS3, OGDHL, OLFM1, OLFM3, ONECUT2, OPRM1, OR1E1, OR1E2, OR2Z1, OTOP3, P2RX5, P2RX5-TAX1BP3, PAQR4, PARD6A, PAXBP1-AS1, PCDH8, PCDHA13,
PCLO, PCSK1, PCSK2, PDE2A, PDE6D, PENK, PHF12, PHF14, PHF21B, PHYHIPL, PI15, PIGH, PLA2G4C, PLBD2, PODXL2, POU4F2, POU4F3, PPFIA3, PPM1L, PPM1N, PRG3, PRLHR, PRMT8, PROM1, PRSS45P,
PRUNE2, PSD, PTPRN, PTPRN2, PTPRR, PTPRT, PUS3, QSOX2, RAB11FIP4, RAB37, RAB39A, RAB3C, RELL2, RESP18, REST, RGL4, RGS8, RIC3, RIMKLA, RIMS2, RNF13, RNF213, ROBO3, RPH3A, RTN2,
RUNDC3A, RXFP3, RYR1, SARM1, SCAMP5, SCG2, SCG3, SCGN, SCHIP1, SCN2A, SCN3B, SCN8A, SCRT1, SCRT2, SEC11C, SEC14L5, SEPHS1, SERPINA10, SEZ6, SEZ6L, SEZ6L2, SLC17A6, SLC25A13, SLC35F4, SLC35G2,
SLC36A4, SLC39A3, SLC68A1, SLC6A5, SLC7A14, SLC8A2, SLITRK1, SMPD3, SNAP25, SNORD88A, SNORD88B, SNTG1, SPAG9, SPINT3, SPIRE2, SRRM3, SRRM4, SST, ST8SIA3, STMN2, STMN3, STXBP5L, SUV39H2, SVOP, SYN1,
SYNDIG1L, SYNJ1, SYP, SYT14, SYT5, SYT6, TAOK1, TBC1D30, TIGD3, TLCD3B, TMEM121B, TMEM145, TMEM151A, TMEM170B, TMEM179, TMEM181, TMEM196, TMEM198, TMEM43, TNR, TPH2, TRIM4, TRIM67, TRIM9, TRMT61A,
TRPC7, TSEN54, TTLL11, TUBB3, UCN, UNC13A, UNC80, VGF, VIP, VSTM2L, VSX1, VTRNA1-1, VTRNA1-3, VWC2L, XKR4, XKR7, YIF1A, ZDHHC8BP, ZG16B, ZNF579, ZNF655, ZSWIM5, ZSWIM8

Experiment (factor, cell type, genome): REST HCT116 HG19
